Organism: Homo sapiens
Source: ChEA3 tissue library, lung
Content: genes co-expressed with the factor in samples of this tissue

Co-expressed genes (300):
ZNF33B, CCDC186, NKTR, SETD2, N4BP2L2, ITSN2, UBR2, DMTF1, BRWD1, GCC2, KMT2C, PHF3, AKAP9, XRN1, RNPC3, OFD1, BAZ2B, ATAD2B, LNPEP, RCOR3, SCAF11, SPG11, MBNL1, BRD10, HEATR5B,
RC3H1, PHC3, ASH1L, ATF7IP, BICRAL, NCOA2, KDM7A, DENND1B, CNTRL, SETX, VPS13C, ANKRD36, RBM26, UTRN, CEP350, ATRX, TC2N, ANKHD1, PATJ, ANKRD12, CHD9, JMJD1C, ZNF292, BLTP1, BTAF1,
OGA, LATS1, PCM1, ITPR2, DOP1A, SENP6, ZMYM2, HELZ, MDM4, ELK4, INO80D, PHIP, ZC3H11A, MON2, NPIPB4, BCLAF1, CCNT2, DDX17, SMARCA2, ZBTB37, GOLGB1, SMC5, CENPC, BPTF, PDCD4,
VPS36, MTR, SOS1, RP11-1023L17.1, RP11-274B21.1, RBL2, ABCA5, PGGT1B, PARP14, TRAPPC8, MARF1, CHD2, CELF2, EPB41, TUT4, FNBP4, SCAPER, YTHDC2, ETNK1, SPATA13, SF3B1, MLLT10, PCMTD2, KIDINS220, ZKSCAN8,
PLCH1, ATXN7, ZNF248, ZNF678, SECISBP2, KAT6B, CFLAR, PRDM2, HERC1, FAM13B, LYST, ZNF254, TIA1, DMXL1, ZNF708, WNK1, LRRC37A4P, RNF19A, PDE7A, DDX6, MYSM1, MIER1, CD46, PUM2, TARBP1,
USF3, NR2C2, UBN2, ERAP1, ATM, USP34, ATOSA, NIPBL, LRBA, ANGEL2, NPIPB5, FBXL4, ZNF107, AUTS2, MAP3K2, VPS13A, RASA2, SMG1, SENP7, KANSL1, AFTPH, CCDC66, SRSF11, ARAP2, EPS15,
ZMAT1, MYCBP2, CHD6, RAPGEF6, ZBED5, ZBTB44, LCOR, ANKRD36B, SMG1P1, KANSL1L, WDR11, EPC1, PPP4R3B, C2CD5, NCOA1, UBXN4, TNRC6C, CPLANE1, PDS5B, UFL1, ZNF451, ITPR1, MED23, AKAP13, MORC3,
MBTD1, ZNF644, DYRK1A, PHYKPL, TRANK1, ELF2, SREK1, FBXW7, ITGA9, VPS13D, RNF213, KLHL24, ZNF704, AHSA2P, TET2, AFF1, PRP4K, FAM120B, ZDHHC21, DNAJB14, ARHGAP12, SYNE1, DDX3P1, ZNF514, WAC,
ZNF782, KDM4C, TMEM63A, ZBED6, MTMR10, LRRC37A2, ANKRD44, BIRC6, ARFGEF3, CEP290, HNRNPH1, SETBP1, KRIT1, ARL17A, GVINP1, TAS2R30, AC092881.1, CREB1, TENT2, DOCK8, MAP3K1, SYNRG, OGT, PBRM1, MPP7,
CD84, RESF1, PARP9, ROCK1, BRAF, ATP8A1, SFT2D2, RNF38, BMS1P1, CCDC14, NFAT5, NFIB, DGLUCY, EZH1, ARHGEF6, ZNF737, ARID4B, BDP1, TMEM14EP, LARP4B, ZNF84, RALGAPA2, SON, EFCAB14, ZNF24,
RICTOR, ZNF91, WAPL, GSAP, ABI1, SPATA6, RP11-1264N5.1, PTPN4, RGPD6, LMBRD1, MACF1, ERBB3, POLK, CARD8, WWP1, TMF1, CPEB4, PARP8, RBM5, UTY, ST6GAL1, NBEAL1, STX17, JAK2, AP000769.1,
ZNF236, MED13, TUT7, MED13L, WWP2, FBXO11, GPR22, ZNF441, NLRC5, SORBS2, SP4, CLK1, BTN3A1, APPL1, KIAA1217, ZNF518A, RALGPS1, PPP1R21, PPM1L, PALMD, ELF5, KMT2E, NAIP, IKZF3, LY75

Transcription factor: ZNF33A (zinc finger protein 33A)
